Gene set: PMC7147452-Table 2.XLSX-SuppTable 2B HH19-HH16 DOWN-Gene Symbol
Species: Homo sapiens
Database: Enrichr library Rummagene signatures
Study: PMC7147452
Set type: gene sets mined from supplementary tables of open-access papers
Resource: https://rummagene.com/

Labelled down (71):
- ABCF2 (ATP binding cassette subfamily F member 2)
- ABCF2-H2BK1 (ABCF2-H2BK1 readthrough)
- AKR1D1 (aldo-keto reductase family 1 member D1)
- ALDH1A2 (aldehyde dehydrogenase 1 family member A2)
- ALDH1A3 (aldehyde dehydrogenase 1 family member A3)
- ANPEP (alanyl aminopeptidase, membrane)
- BFSP2 (beaded filament structural protein 2)
- CALB2 (calbindin 2)
- CDH5 (cadherin 5)
- CPS1 (carbamoyl-phosphate synthase 1)
- CYP26A1 (cytochrome P450 family 26 subfamily A member 1)
- DAZ1 (deleted in azoospermia 1)
- DAZ2 (deleted in azoospermia 2)
- DAZ3 (deleted in azoospermia 3)
- DAZ4 (deleted in azoospermia 4)
- DAZL (deleted in azoospermia like)
- DDX4 (DEAD-box helicase 4)
- DIO2 (iodothyronine deiodinase 2)
- ELMOD1 (ELMO domain containing 1)
- EMB (embigin)
- FAH (fumarylacetoacetate hydrolase)
- FBLN1 (fibulin 1)
- FGFR2 (fibroblast growth factor receptor 2)
- FST (follistatin)
- GDF2 (growth differentiation factor 2)
- GLUL (glutamate-ammonia ligase)
- GSTA1 (glutathione S-transferase alpha 1)
- GSTA2 (glutathione S-transferase alpha 2)
- GSTA3 (glutathione S-transferase alpha 3)
- GSTA5 (glutathione S-transferase alpha 5)
- GUCY1A1 (guanylate cyclase 1 soluble subunit alpha 1)
- HAPLN1 (hyaluronan and proteoglycan link protein 1)
- ID1 (inhibitor of DNA binding 1)
- ID2 (inhibitor of DNA binding 2)
- KCNJ5 (potassium inwardly rectifying channel subfamily J member 5)
- KRT19 (keratin 19)
- LIN28A (lin-28 RNA binding posttranscriptional regulator A)
- LUM (lumican)
- MSX2 (msh homeobox 2)
- MTHFD2 (methylenetetrahydrofolate dehydrogenase (NADP+ dependent) 2, methenyltetrahydrofolate cyclohydrolase)
- MYLK (myosin light chain kinase)
- NDP (norrin cystine knot growth factor NDP)
- NKX3-2 (NK3 homeobox 2)
- NR0B1 (nuclear receptor subfamily 0 group B member 1)
- OLFML3 (olfactomedin like 3)
- OLIG3 (oligodendrocyte transcription factor 3)
- OPTC (opticin)
- PAX6 (paired box 6)
- PAX7 (paired box 7)
- PCSK5 (proprotein convertase subtilisin/kexin type 5)
- PLAGL1 (PLAG1 like zinc finger 1)
- PRTG (protogenin)
- PTN (pleiotrophin)
- PTPRZ1 (protein tyrosine phosphatase receptor type Z1)
- RARB (retinoic acid receptor beta)
- SALL1 (spalt like transcription factor 1)
- SCUBE2 (signal peptide, CUB domain and EGF like domain containing 2)
- SDC2 (syndecan 2)
- SOCS2 (suppressor of cytokine signaling 2)
- SOX1 (SRY-box transcription factor 1)
- SOX18 (SRY-box transcription factor 18)
- SOX3 (SRY-box transcription factor 3)
- TBX22 (T-box transcription factor 22)
- TENM4 (teneurin transmembrane protein 4)
- TF (transferrin)
- TFPI2 (tissue factor pathway inhibitor 2)
- UCKL1 (uridine-cytidine kinase 1 like 1)
- UNC5C (unc-5 netrin receptor C)
- VSX1 (visual system homeobox 1)
- WNT3A (Wnt family member 3A)
- ZIC3 (Zic family zinc finger 3)
